Organism: Homo sapiens
Source: Harmonizome dataset GeneRIF Biological Term Annotations
Set type: biological term
Association: gene-biological term associations from literature-supported statements describing functions of genes
Measurement: association by literature curation

Genes (57):
ALDH5A1, ANO1, APOE, APP, AQP4, ARL6IP5, CACNA1A, CACNB4, CALB1, CDKL5, CHRM3, CNR1, CSK, EMX1, FGFR2, FMR1, GABBR1, GAD1, GAD2, GRIA2, GRM1, GRP, HIF1A, HTR2B, IL1B,
IL6, KALRN, KISS1, LEP, LRFN5, LRRC4C, MAPT, MIR134, NFKB1, NRG1, NTN1, NTNG1, OPRM1, PANX1, PSEN1, PTPRD, PTPRF, PTPRS, REM2, SCN8A, SHANK3, SLC17A7, SLC1A1, SLC1A2, SLC1A3,
SLC1A6, SLC32A1, SLC38A6, SLC4A4, SLC7A11, SRC, SYNPO

Gene list: excitatory
